Organism: Homo sapiens
Source: Gene Ontology annotations
Aspect: molecular function
Evidence codes: IDA direct assay; IEA electronic annotation

Genes annotated directly (1):
- SHMT1 (serine hydroxymethyltransferase 1): enables, IDA PMID:38615009; IEA

Further genes annotated to more specific terms (1):
SHMT2

GO term: threonine aldolase activity
Catalysis of the reaction: L-threonine = glycine + acetaldehyde.
Identifier: GO:0004793
Synonyms: L-threonine aldolase activity
Parent terms: is a aldehyde-lyase activity
Child terms with annotated genes: L-allo-threonine aldolase activity (2)
